Turner syndrome
Homo sapiens, Enrichr library Rare Diseases AutoRIF Gene Lists

Set type: genes associated with a disease
Resource: https://amp.pharm.mssm.edu/geneshot/

Genes (120):
- ABR (ABR activator of RhoGEF and GTPase)
- ACD (ACD shelterin complex subunit and telomerase recruitment factor)
- ACE (angiotensin I converting enzyme)
- ACE2 (angiotensin converting enzyme 2)
- ADAM12 (ADAM metallopeptidase domain 12)
- AFP (alpha fetoprotein)
- AGA (aspartylglucosaminidase)
- AMH (anti-Mullerian hormone)
- ARC (activity regulated cytoskeleton associated protein)
- ASL (argininosuccinate lyase)
- BAD (BCL2 associated agonist of cell death)
- BAX (BCL2 associated X, apoptosis regulator)
- BCR (BCR activator of RhoGEF and GTPase)
- BDNF (brain derived neurotrophic factor)
- BID (BH3 interacting domain death agonist)
- BMP15 (bone morphogenetic protein 15)
- BRCA1 (BRCA1 DNA repair associated)
- C2 (complement C2)
- C3 (complement C3)
- C5 (complement C5)
- C6 (complement C6)
- C7 (complement C7)
- CAPS (calcyphosine)
- CAST (calpastatin)
- CD4 (CD4 molecule)
- CEL (carboxyl ester lipase)
- CHAT (choline O-acetyltransferase)
- COIL (coilin)
- COL4A5 (collagen type IV alpha 5 chain)
- CRP (C-reactive protein)
- CYP19A1 (cytochrome P450 family 19 subfamily A member 1)
- DAZ1 (deleted in azoospermia 1)
- DBP (D-box binding PAR bZIP transcription factor)
- DMD (dystrophin)
- EFHC2 (EF-hand domain containing 2)
- FAS (Fas cell surface death receptor)
- FBN1 (fibrillin 1)
- FGFR2 (fibroblast growth factor receptor 2)
- FGFR3 (fibroblast growth factor receptor 3)
- FH (fumarate hydratase)
- FMR1 (fragile X messenger ribonucleoprotein 1)
- FOXL2 (forkhead box L2)
- FOXP3 (forkhead box P3)
- FRY (FRY microtubule binding protein)
- G6PD (glucose-6-phosphate dehydrogenase)
- GAL (galanin and GMAP prepropeptide)
- GDF9 (growth differentiation factor 9)
- GHR (growth hormone receptor)
- GHRH (growth hormone releasing hormone)
- GLA (galactosidase alpha)
- GLI3 (GLI family zinc finger 3)
- HBA1 (hemoglobin subunit alpha 1)
- HLA-A (major histocompatibility complex, class I, A)
- HLA-B (major histocompatibility complex, class I, B)
- HP (haptoglobin)
- IGF1 (insulin like growth factor 1)
- IGFBP3 (insulin like growth factor binding protein 3)
- IGHD (immunoglobulin heavy constant delta)
- IL10 (interleukin 10)
- ITCH (itchy E3 ubiquitin protein ligase)
- KDM6A (lysine demethylase 6A)
- KIT (KIT proto-oncogene, receptor tyrosine kinase)
- KRAS (KRas proto-oncogene, GTPase)
- MAK (male germ cell associated kinase)
- MAL (mal, T cell differentiation protein (MAL blood group))
- MAPDA (N6-Methyl-AMP deaminase)
- MARCO (macrophage receptor with collagenous structure)
- MARS1 (methionyl-tRNA synthetase 1)
- MBP (myelin basic protein)
- MECP2 (methyl-CpG binding protein 2)
- MOS (MOS proto-oncogene, serine/threonine kinase)
- MTHFR (methylenetetrahydrofolate reductase)
- NAPB (NSF attachment protein beta)
- NF1 (neurofibromin 1)
- NODAL (nodal growth differentiation factor)
- NOTO (notochord homeobox)
- PAH (phenylalanine hydroxylase)
- PALM (paralemmin)
- PGD (phosphogluconate dehydrogenase)
- PHF6 (PHD finger protein 6)
- PIP (prolactin induced protein)
- POLE (DNA polymerase epsilon, catalytic subunit)
- POLL (DNA polymerase lambda)
- POMC (proopiomelanocortin)
- PRKN (parkin RBR E3 ubiquitin protein ligase)
- PRL (prolactin)
- PRNP (prion protein (Kanno blood group))
- PTER (phosphotriesterase related)
- PTH (parathyroid hormone)
- PTPN11 (protein tyrosine phosphatase non-receptor type 11)
- PTS (6-pyruvoyltetrahydropterin synthase)
- REN (renin)
- RPS4X (ribosomal protein S4 X-linked)
- SACS (sacsin molecular chaperone)
- SARS1 (seryl-tRNA synthetase 1)
- SELE (selectin E)
- SHBG (sex hormone binding globulin)
- SHOX (SHOX homeobox)
- SHOX2 (SHOX homeobox 2)
- SOS1 (SOS Ras/Rac guanine nucleotide exchange factor 1)
- SRC (SRC proto-oncogene, non-receptor tyrosine kinase)
- SRI (sorcin)
- SRY (sex determining region Y)
- STH (saitohin)
- STS (steroid sulfatase)
- TG (thyroglobulin)
- TGFB1 (transforming growth factor beta 1)
- THBD (thrombomodulin)
- TLE5 (TLE family member 5, transcriptional modulator)
- TNF (tumor necrosis factor)
- TNFRSF1A (TNF receptor superfamily member 1A)
- TP53 (tumor protein p53)
- TPO (thyroid peroxidase)
- TRH (thyrotropin releasing hormone)
- TSPY1 (testis specific protein Y-linked 1)
- VDR (vitamin D receptor)
- VWF (von Willebrand factor)
- XG (Xg glycoprotein (Xg blood group))
- ZFX (zinc finger protein X-linked)
- ZFY (zinc finger protein Y-linked)
